# neural nucleus development

Organism: Homo sapiens
Source: miEAA, miRPathDB GO Biological process mature

microRNAs (9):
hsa-miR-133b hsa-miR-196b-5p hsa-miR-206 hsa-miR-224-5p hsa-miR-29a-3p hsa-miR-33b-5p hsa-miR-3678-3p hsa-miR-586 hsa-miR-943
